M9.1 Cytotoxic lymphocytes
Homo sapiens, BloodGen3 blood transcription modules

Module aggregate: A2
Method: co-expression across 16 blood transcriptome conditions

Genes (28):
- FGFBP2 (fibroblast growth factor binding protein 2)
- S1PR5 (sphingosine-1-phosphate receptor 5)
- KIR3DL1 (killer cell immunoglobulin like receptor, three Ig domains and long cytoplasmic tail 1)
- GNLY (granulysin)
- GZMH (granzyme H)
- TGFBR3 (transforming growth factor beta receptor 3)
- IL2RB (interleukin 2 receptor subunit beta)
- CCL4L2 (C-C motif chemokine ligand 4 like 2)
- KLRF1 (killer cell lectin like receptor F1)
- KIR2DL3 (killer cell immunoglobulin like receptor, two Ig domains and long cytoplasmic tail 3)
- EOMES (eomesodermin)
- GZMA (granzyme A)
- CD160 (CD160 molecule)
- ADGRG1 (adhesion G protein-coupled receptor G1)
- GZMB (granzyme B)
- PPP2R2B (protein phosphatase 2 regulatory subunit Bbeta)
- KIR2DL4 (killer cell immunoglobulin like receptor, two Ig domains and long cytoplasmic tail 4)
- HOPX (HOP homeobox)
- SH2D1B (SH2 domain containing 1B)
- PTGDR (prostaglandin D2 receptor)
- PLEKHF1 (pleckstrin homology and FYVE domain containing 1)
- KLRC1 (killer cell lectin like receptor C1)
- KLRD1 (killer cell lectin like receptor D1)
- CLIC3 (CLIC family member 3)
- PRF1 (perforin 1)
- ZNF683 (zinc finger protein 683)
- KLRC3 (killer cell lectin like receptor C3)
- NKG7 (natural killer cell granule protein 7)
